# congenital heart defects, dysmorphic facial features, and intellectual developmental disorder

Organism: Xenopus laevis
Source: Alliance of Genome Resources disease annotations
Evidence codes: IEA electronic annotation

A syndrome characterized by congenital heart defects, dysmorphic facial features, and impaired intellectual developmental that has material basis in heterozygous mutation in the CDK13 gene on chromosome 7p14.1.

Associated genes (1):
- cdk13.L (cyclin-dependent kinase 13 L homeolog): implicated via orthology, IEA based on CDK13 (Hsa)

Identifier: DOID:0112247
Synonyms: CDK13-Related CHDFIDD; CDK13-RELATED CONDITION; CDK13-Related Disorder; CHDFIDD
Parent terms: is a autosomal dominant disease; is a intellectual disability; is a congenital heart disease; is a syndrome; is a Facies; is a Developmental Disabilities; is a Craniofacial Abnormalities
